Organism: Bos taurus
Source: Gene Ontology annotations
Aspect: biological process
Evidence codes: IBA biological aspect of ancestor; IEA electronic annotation

Genes annotated directly (2):
- ANGEL1 (angel homolog 1): involved in, IBA
- ANGEL2 (angel homolog 2): involved in, IEA; IBA

GO term: mitochondrial mRNA 3'-end processing
Any process involved in forming the mature 3' end of an mRNA molecule that derives from the mitochondrial genome.
Identifier: GO:0090616
Parent terms: is a mitochondrial RNA 3'-end processing; is a mRNA 3'-end processing; is a mitochondrial mRNA processing
